Cataract zonular
Homo sapiens, Enrichr library Rare Diseases AutoRIF Gene Lists

Set type: genes associated with a disease
Resource: https://amp.pharm.mssm.edu/geneshot/

Genes (54):
ABO, ACD, ADAMTSL4, ANG, ARC, BAD, BFSP1, C1QTNF5, CAD, CCS, CIC, CLC, CLPB, CRYAA, CRYAB, CRYBA1, CRYBA2, CRYBB2, CRYGA, CRYGB, CRYGC, CRYGD, FBN1, GJA3, GJA5,
GJA8, HBD, HP, HSF4, LENEP, LOXL1, MOS, NODAL, PALM, PAX6, PCNA, POLE, POLL, POR, PRL, PVR, REN, SERAC1, SLC24A4, SP1, SRI, SST, STS, TEC, TGFB1,
TGFB2, TGFB3, TRPM2, WT1
